histone H4R3 demethylase activity
Xenopus laevis, Gene Ontology annotations

Catalysis of the removal of the methyl group from a modified arginine residue at position 3 of the histone H4 protein. This is a dioxygenase reaction that is dependent on Fe(II) and 2-oxoglutarate.

Identifier: GO:0033749
Synonyms: histone demethylase activity (H4-R3 specific); histone H4-methyl-arginine-3 demethylase activity; histone H4R3me demethylase activity
Parent terms: is a 2-oxoglutarate-dependent dioxygenase activity; is a histone H4 demethylase activity
Aspect: molecular function
Evidence codes: ISS sequence or structural similarity

Genes annotated directly (2):
- jmjd6.L (jumonji domain containing 6 L homeolog): enables, ISS
- jmjd6.S (jumonji domain containing 6 S homeolog): enables, ISS
